Organism: Gallus gallus
Source: Gene Ontology annotations
Aspect: molecular function
Evidence codes: IBA biological aspect of ancestor; IEA electronic annotation

Genes annotated directly (3):
- LOC418298 (solute carrier family 25 member 33-like): enables, IEA; IBA
- SLC25A33 (solute carrier family 25 member 33): enables, IEA; IBA
- SLC25A36 (solute carrier family 25 member 36): enables, IEA; IBA

GO term: pyrimidine nucleotide transmembrane transporter activity
Enables the transfer of a pyrimidine nucleotide, any compound consisting of a pyrimidine nucleoside esterified with (ortho)phosphate, from one side of a membrane to the other.
Identifier: GO:0015218
Parent terms: is a nucleotide transmembrane transporter activity
